Organism: Danio rerio
Source: FishEnrichr library GO Biological Process 2018
Set type: genes annotated to a Gene Ontology biological process

Genes (42):
- adprh (ADP-ribosylarginine hydrolase)
- evi5a (ecotropic viral integration site 5a)
- evi5b (ecotropic viral integration site 5b)
- grtp1a (growth hormone regulated TBC protein 1a)
- grtp1b (growth hormone regulated TBC protein 1b)
- rabgap1 (RAB GTPase activating protein 1)
- rabgap1l (RAB GTPase activating protein 1-like)
- ralgapb (Ral GTPase activating protein non-catalytic subunit beta)
- scrib (scribble planar cell polarity protein)
- sgsm1a (small G protein signaling modulator 1a)
- sgsm1b (small G protein signaling modulator 1b)
- sgsm2 (small G protein signaling modulator 2)
- sgsm3 (small G protein signaling modulator 3)
- si:ch211-239f4
- si:ch211-266k8
- si:dkey-151m15
- si:dkey-238d18
- si:dkeyp-19e1
- tbc1d1 (TBC1 (tre-2/USP6, BUB2, cdc16) domain family, member 1)
- tbc1d10aa (TBC1 domain family, member 10Aa)
- tbc1d10ab (TBC1 domain family, member 10Ab)
- tbc1d10c (TBC1 domain family, member 10C)
- tbc1d12a (TBC1 domain family, member 12a)
- tbc1d12b (TBC1 domain family, member 12b)
- tbc1d14 (TBC1 domain family, member 14)
- tbc1d15 (TBC1 domain family, member 15)
- tbc1d16 (TBC1 domain family, member 16)
- tbc1d17 (TBC1 domain family, member 17)
- tbc1d2 (TBC1 domain family, member 2)
- tbc1d22a (TBC1 domain family, member 22a)
- tbc1d22b (TBC1 domain family, member 22B)
- tbc1d25 (TBC1 domain family, member 25)
- tbc1d2b (TBC1 domain family, member 2B)
- tbc1d30 (TBC1 domain family, member 30)
- tbc1d4 (TBC1 domain family, member 4)
- tbc1d5 (TBC1 domain family, member 5)
- tbc1d7 (TBC1 domain family, member 7)
- tbc1d8 (TBC1 domain family member 8)
- tbc1d9 (TBC1 domain family, member 9 (with GRAM domain))
- tbc1d9b (TBC1 domain family member 9b)
- tbck (TBC1 domain containing kinase)
- usp6nl (USP6 N-terminal like)

Gene set: activation of GTPase activity (GO:0090630)
